chloride transmembrane transport (GO:1902476)
Mus musculus, miEAA, GO Annotations indirect mature

microRNAs (84):
mmu-let-7b-5p, mmu-miR-1188-5p, mmu-miR-1195, mmu-miR-1264-3p, mmu-miR-129-5p, mmu-miR-136-5p, mmu-miR-139-5p, mmu-miR-140-5p, mmu-miR-149-5p, mmu-miR-15a-5p, mmu-miR-17-5p, mmu-miR-181a-5p, mmu-miR-182-5p, mmu-miR-186-5p, mmu-miR-190a-5p, mmu-miR-1a-3p, mmu-miR-1b-5p, mmu-miR-203-5p, mmu-miR-206-3p, mmu-miR-223-3p, mmu-miR-24-3p, mmu-miR-26a-5p, mmu-miR-297a-5p, mmu-miR-297b-3p, mmu-miR-297b-5p,
mmu-miR-297c-5p, mmu-miR-3089-5p, mmu-miR-3092-3p, mmu-miR-3097-5p, mmu-miR-30e-5p, mmu-miR-3103-3p, mmu-miR-324-3p, mmu-miR-329-3p, mmu-miR-340-5p, mmu-miR-343, mmu-miR-344d-3p, mmu-miR-344e-3p, mmu-miR-3471, mmu-miR-3473c, mmu-miR-34b-5p, mmu-miR-350-3p, mmu-miR-362-3p, mmu-miR-362-5p, mmu-miR-376c-3p, mmu-miR-3961, mmu-miR-410-3p, mmu-miR-425-5p, mmu-miR-463-3p, mmu-miR-466a-3p, mmu-miR-466b-3p,
mmu-miR-466c-3p, mmu-miR-466d-3p, mmu-miR-466e-3p, mmu-miR-466f-3p, mmu-miR-466i-3p, mmu-miR-466l-3p, mmu-miR-466m-3p, mmu-miR-466n-3p, mmu-miR-466o-3p, mmu-miR-466p-3p, mmu-miR-467g, mmu-miR-488-3p, mmu-miR-5101, mmu-miR-5112, mmu-miR-539-5p, mmu-miR-541-5p, mmu-miR-546, mmu-miR-547-3p, mmu-miR-568, mmu-miR-664-3p, mmu-miR-669f-3p, mmu-miR-669m-3p, mmu-miR-679-5p, mmu-miR-686, mmu-miR-692,
mmu-miR-694, mmu-miR-703, mmu-miR-706, mmu-miR-713, mmu-miR-758-3p, mmu-miR-7b-5p, mmu-miR-876-3p, mmu-miR-9-5p, mmu-miR-96-5p
